Organism: Xenopus tropicalis
Source: Gene Ontology annotations
Aspect: cellular component
Evidence codes: IBA biological aspect of ancestor; IEA electronic annotation

Genes annotated directly (2):
- bcl11a (BCL11A, BAF complex component): part of, IEA
- bcl11b (BCL11B, BAF complex component): part of, IEA

Genes annotated directly: part of, IEA; IBA (7):
actl6a, arid1a, arid1b, smarcc1, smarcc2, smarcd1, smarcd2

Genes annotated directly: part of, IBA (6):
- actl6b (actin like 6B)
- bicra (BRD4 interacting chromatin remodelling complex associated protein)
- bicral (BRD4 interacting chromatin remodelling complex associated protein like)
- LOC116409830 (mucin-3A-like)
- pbrm1 (polybromo 1)
- smarce1 (SWI/SNF related BAF chromatin remodeling complex subunit E1)

GO term: SWI/SNF complex
A SWI/SNF-type complex that contains 8 to 14 proteins, including both conserved (core) and nonconserved components; contains the ATPase product of the yeast SNF2 or mammalian SMARCA4/BAF190A/BRG1 gene, or an ortholog thereof.
Identifier: GO:0016514
Synonyms: SWI-SNF complex
Parent terms: is a SWI/SNF superfamily-type complex
